GO term: positive regulation of macrophage migration
Species: Bos taurus
Database: Gene Ontology annotations
Description: Any process that activates or increases the frequency, rate or extent of macrophage migration.
Identifier: GO:1905523
Synonyms: up regulation of macrophage migration; up-regulation of macrophage migration; upregulation of macrophage migration
Parent terms: is a positive regulation of mononuclear cell migration; is a regulation of macrophage migration
Regulates: positively regulates macrophage migration
Child terms with annotated genes: positive regulation of macrophage chemotaxis (4); positive regulation of microglial cell migration (1)
Aspect: biological process
Evidence codes: IEA electronic annotation

Genes annotated directly (1):
- MMP14 (matrix metallopeptidase 14): involved in, IEA

Further genes annotated to more specific terms (5):
CCL5, CMKLR1, CXCL17, MSTN, TREM2
